EIF4B (Homo sapiens): relations recorded in MSigDB transcription factor motif sets

EIF4B has its expression controlled by ARNT; E2F1; MAX; MYC; MYCN; SP1; SREBF1.